Organism: Homo sapiens
Source: Enrichr library MAGNET 2023
Set type: genes differentially expressed in disease samples or models against controls
Resource: https://magnet-winterlab.herokuapp.com/

Genes (117):
ABCF1, ACYP1, ADSL, AHSA1, AQR, ARHGDIG, ATP5F1D, ATP5IF1, BAG1, BAG2, BANF1, BAZ1B, BRIX1, BZW2, CAD, CARS1, CCT3, CCT5, CCT8, CD81, CHAF1B, CHCHD3, CLASP1, CSK, DDX24,
DNAJC8, EIF2S2, EIF3B, EIF3G, EXOSC7, EZH2, GADD45A, GAPVD1, GAR1, GART, GNL3, GRHPR, HIF3A, HNRNPD, HSP90AB1, HSPA4, HSPA8, HSPE1, IDH3A, IMMT, IMP4, IPO5, KCNG2, LARP7, LRRC24,
LUC7L, MAT2A, MCM6, MDH2, MIPOL1, MNS1, MRPL12, MRPL20, MRPL30, MRPL35, MRPL52, MRPS28, MYBBP1A, MYC, NAT10, NDUFA12, NDUFB6, NDUFC2, NOC4L, NOLC1, NOP2, NR1I3, NUCLEOLIN, OAT, PABPN1,
PGP, PITPNM2, PPP1R15A, PPRC1, PRDX3, PRKAB1, PRMT5, PRPSAP1, PRSS50, PSMD4, PSME3, RANBP1, RANGAP1, RANGRF, RCC2, RCL1, REEP6, RP9, RRP9, RUVBL1, RUVBL2, SAMM50, SIRT2, SLC19A1, SLC25A5,
SLC7A4, SNRPD1, SNX3, SOD2, SPR, SRM, TAF9, TIMM10, TMEM147, TOMM5, TPD52L2, TTC27, TUBA1B, TXN2, UCK2, YBX1, ZFAND2B

Set: Erythroid Progenitors 5 Paul Et Al. 2015
